Organism: Homo sapiens
Source: miEAA, GO Annotations indirect mature

microRNAs (2):
- hsa-miR-125b-5p
- hsa-miR-19a-3p

microRNA set: lipoxin biosynthetic process (GO:2001301)
